SP140 (SP140 nuclear body protein)
Homo sapiens, ChIP-Atlas target genes

Method: ChIP-seq peaks within 5 kb of the transcription start site, averaged over public experiments; at most 1,000 genes are listed

Genes ranked by mean peak score (1000):
TRAPPC4, RPS25, NR2F1, SPAG6, CNPY1, NRG1, SP8, RAB37, CDKN2A, ZBED11, HSPA2, LIN28B, KCTD16, ALDH1A2, FOXD1, MECOM, EYA1, C14orf39, ROPN1L, PAPOLB, CLVS1, PXDNL, LAMP5, C1QL4, HOXD8,
SMIM10L1, PRH1-TAS2R14, LHX2, ZFP37, LAMA2, IGF2BP3, FILIP1L, SRPRB, CDC50B, CALB1, SLC38A4, MTA3, KCNG3, HOXC9, SHCBP1, KCTD5, HMGCLL1, SCGN, IGSF10, TKTL2, INPP5F, HOXB3, ILDR1, GPR4, ASCL4,
ZNF608, H3C8, H2BC10, AHR, OLFM3, MORC1, HOXA13, ACVR1C, GRIA4, SPTB, PRAC2, PRAC1, OR1F1, LGR6, FEM1C, THSD7A, ESR2, C1orf87, ZBTB8B, S1PR5, NBEA, MAB21L1, HOXC11, SIGLECL1, FOXB1,
CATSPERT, NGFR, HLCS, DYNC2I1, CSNK1A1L, NPAS4, HOXB8, HOXB7, CETN1, ELAVL4, APCDD1, PRDM13, SPOCK3, NUF2, GK2, SMIM43, FBXO4, SACM1L, FEM1B, RTN2, PPM1N, CADM1, PDHA2, FIGLA, YTHDF3,
KIF11, DIRAS2, CDCA7L, CSGALNACT1, ZNF804B, PDCD6IP, KCTD1, TLCD5, RTKN2, LVRN, CKAP2L, INA, FRMD4B, SOX30, GCSAML, C5orf52, SLC27A2, LOC643802, CFTR, AVPR1A, SVIP, LRRC72, CLIC5, SLC10A4, ICE2,
CFAP91, ANK3, ZFYVE27, CHN1, ZNF507, TACSTD2, STK33, ETNK1, ABLIM1, OARD1, FEZ2, CKS2, SP9, OR10H2, IGF2, ASTN1, USP45, PTH2R, PCP4L1, NDFIP2, PSKH2, MGARP, IGSF11, DNAH11, CDK1,
CCNB2, FAM110B, P3H2, CHGB, SCG3, PLK2, P4HA3, CELF2, TAFA1, PDE4DIP, MIS18BP1, RERG, HSD17B4, GPR6, PERP, NPY5R, FOLH1, ERICH3, EFCAB3, CELF6, TIAM1, OXR1, FBXO5, CCDC181, PKIB,
MT1G, DNAJC6, SAMD13, NLGN1, TMEM247, SPTAN1, POU6F2, NUP210L, NKAIN3, KLF14, KIF22, CLDN10, CDCP1, NES, MIS18A, GDA, ZNF578, TENT5B, RALYL, EGLN3, SMPDL3A, RGS9BP, RBM20, PLAGL1, FRMD4A,
CABCOCO1, ANKRD27, TRMT44, RPS7, RFC3, PDLIM3, MRPS30, MAP9, AJUBA, ACOX3, ZBBX, TMEM200A, SAMD3, RFXAP, RACGAP1, NTN1, MRPL22, GEMIN5, ENTHD1, WDR48, SCN11A, DMRT3, BRINP1, TOPAZ1, RBM11,
RAD51AP2, OTP, MTRNR2L2, MSH3, MKLN1, DHFR, COX8C, TBR1, HOXB13, FRAS1, FOXG1, ELMOD1, PTPN3, GHSR, XKR9, SVOPL, SC5D, PGAP4, LACTB2, ANXA3, UBC, LIN28A, LHX9, CAMK4, ABCG2,
TRAM1L1, PAM, FLVCR2, ALOX15, SETBP1, SDR42E1, RIPPLY2, PTGER2, PALM2AKAP2, GPD2, GNAL, ESM1, DNAJC25-GNG10, DNAJC25, BLTP3B, NRIP3, HTR1F, FOXC1, ARMC2, ADGRL4, MINK1, MAP10, HOXD9, GALNT3, FH,
DSC3, CR2, ADAMTS18, ACSS3, TRIM2, PRKG2, FDFT1, CTHRC1, ACOXL, VSNL1, POLR2K, PGBD1, OXNAD1, GATA4, FGF20, FBXO43, DPH3, CTSC, STK3, SLFN13, PAMR1, CIBAR1, CDC37L1, BMP2, TCERG1,
FAM234B, ECT2L, SHOX2, MICAL3, ELAPOR1, CLDN18, CHRM3, CDH6, CACNB4, CFAP276, APC, SMC4, SLC6A16, SIX6, SATB2, ME3, KLHL1, IGFBP7, IFT80, HOXB5, CCNB1, RTRAF, RPGRIP1L, RNF17, PDE11A,
MAP7, KHDC1, KCNH1, KATNAL1, HPSE2, H1-7, FTO, CEP63, CCDC184, ANAPC13, SPAG17, SNAP25, PEX2, ANKDD1B, XKR6, TFPI2, SGCZ, PAIP2B, LRRCC1, HTATIP2, CLDN7, CEP126, CACNG3, ANGPTL5, ZPBP,
ZBTB49, TCP11L2, SPMIP7, SOWAHA, PRKACB, LYST, LYAR, LRFN5, LRFN2, KAAG1, HOXA9, FIGN, DYNC1I1, DCDC2, ZNF385B, TTPA, ACOT12, MSRB3, INKA2, DDX20, CEP43, CDC50A, MARCHF8, MAEL, GRIK2,
CCDC68, PLCE1, FZD2, FIP1L1, ZNF577, SPATA6, SMG8, SELENOT, MED4, KLHL29, GPR75-ASB3, GPR75, ANGEL2, AKAIN1, ZIC5, VWDE, UCP1, TGFB2, SEC31B, SCN9A, MARCHF7, CRYM, CERS3, SLC16A12, PDE4B,
NDUFC2-KCTD14, NDUFC2, HFM1, CCL28, ADGRE5, SYPL2, RPAP2, RNF180, RAB27B, PLA2G7, NPL, IFNGR1, GLMN, CORIN, C3orf80, BZW1, RGL1, GPR176, CCNI2, CASR, STMN2, SGIP1, RNF38, PTPRB, CMTM6,
ADRB2, XCR1, SH3TC2, HPSE, HOXB9, HECW1, ABCA5, SENP8, PTPRO, PREX2, PDGFRL, MYO9A, KCNN2, KCNH8, ATP6V0A2, TUSC1, TIGD2, SMIM17, RIMS2, NR4A2, NEUROG2, KL, ICA1, HUS1B, CDC27,
BTRC, ANKEF1, ZNF281, TDRD7, SLC9B2, MFAP3L, LIFR, DNAJC10, CEP78, ASXL2, ADAM22, TMEM108, RNF220, KNSTRN, ERICH5, EGR4, CRYZL2P-SEC16B, TXNDC11, PPFIA2, PCLO, NELL2, GPR135, DIP2A, ABHD12B, ABCC9,
ZNF215, UNC13C, SLC5A8, SGK1, RESP18, PUM2, OR2T10, HTRA4, ETFDH, C4orf46, NOPCHAP1, TMEM109, PLGRKT, PCDH15, LHCGR, KIF3A, IRAK3, HOXA7, HOXA3, EVX2, COQ2, USP44, SSR3, RBM4, MYBL1,
MCHR2, DEPTOR, CERKL, UQCRQ, RNF8, PRKN, PACRG, NSFL1C, MINDY3, GDF9, CNMD, CNIH4, CFAP161, TC2N, OTOA, LDHB, HMGB1, FOXD3, FOXD2, FBXO39, CLDN1, CDO1, ZIC2, TBPL1, LEPR,
KCNE4, JPH1, DSG2, CDK8, ARHGAP28, MTFMT, MSRB2, KCNIP4, DHH, USP33, MIER3, FAM133B, REDIC1, BHMT2, ZRANB3, TMPRSS2, STYX, SOHLH2, RPTOR, R3HDM1, NFIL3, MTNR1A, MARK1, CENPF, CD302,
CA3, SUSD5, SLC13A3, SH3GL2, MCOLN2, HNRNPH1, FAM184B, DNAH7, CFAP300, CIMIP6, SLC25A24, RTN1, RHOB, PLAAT1, MRS2, EFEMP1, CH25H, ADGRG6, TRPC3, STAMBPL1, SLC25A40, NAT2, HOOK1, FBXL2, DNM3,
DBF4, CDKL2, ACTR6, ZNF248, SLC49A4, SLC16A1, RTN4, PPP1R36, SAXO6, HSPBAP1, FUBP3, DIXDC1, ATP5MC3, RELCH, QSOX1, PRKAR2A, PIGN, PCDHGB7, PCDHGA11, NAA50, MCOLN3, KIF14, HOXD1, CNTNAP5, ATP6V1A,
LIPG, GNG12, FMNL3, ERG, DSEL, ASPM, ADD2, ZNF620, SLC4A8, RGS22, NOD1, NEFM, HOPX, COL19A1, ASNS, ZNF148, SNX31, SMAD5, RBL2, PPP1CB, PIGC, MYO3A, MTARC2, ITM2B, DLX4,
DISP1, ODAD2, ABT1, TPM1, STK31, SAAL1, LRIG3, IFI27L1, HJURP, ELAVL2, DDX24, PLCXD3, OR2C3, NFIB, KBTBD8, EGR3, CPVL, CHN2, CFAP43, CDC14B, CD14, SRSF7, RBBP6, PDE4D, PARP16,
NUDT16, FRMD3, TARS3, SERP2, PDE1C, IL20RA, CHAF1B, CFL2, ANAPC10, ABCE1, ZNF814, TUSC3, RBM45, HBM, FRMD5, ETAA1, AFDN, TMEM168, DPP4, RASA1, PALLD, MOCS1, LURAP1L, IL18R1, GYG1,
GALNT6, AGTR1, TRPS1, PROM1, LRP2BP, C1orf116, ANKRD37, ADNP2, TUT7, IGFBP5, DOCK2, CYP24A1, CD34, NAA16, MTRF1, LOX, FBXO10, FAM120B, DCAF8, VMO1, SKP1, MTX2, MSANTD4, KRT72, KCTD8,
GLTPD2, DDHD1, CPT2, CPLANE1, CCBE1, TDRD10, SHE, OSR2, MEGF10, GALR1, YKT6, TFB1M, NPFFR1, GFRA3, CCNDBP1, ATG14, ZNF662, VAT1L, SLC26A4, RHBDD1, NAXD, KRT86, H3C6, DPYS, SSH2,
RB1, PNMA2, DPYSL2, CPNE4, CCP110, ZNF391, NT5E, NEK9, GAPVD1, SLFN12L, MATCAP2, HS6ST3, BEND7, VEZF1, STK4, SECISBP2L, PLD1, PIGK, PAH, MGST1, MBNL1, LGALS8, LAMC2, GSX2, GBP4,
F5, COL6A5, CCNG2, C5orf63, TRIM36, TMEM220, TCF7L1, SST, PRPF40A, OLIG2, NT5DC1, KREMEN1, EVX1, ERICH2, ARL6IP6, ZBTB43, RBM5, NUCB2, DBNL, CTSV, ZSWIM2, SLC17A6, MYEF2, FGFBP2, EEF1AKMT1,
CYRIB, CTXN2, XKR7, SLC36A1, PAX3, NCAPG, TCF4, SACS, RNF2, INSL6, CHIC2, RNF217, PTGFR, PLSCR4, CDX2, KLF17, DNAH14, SHISAL2B, MOSMO, STK17A, SPTSSB, FAM237B, CCNA1, PSMG2, PPP1R12A,
NLK, ZDHHC21, USP15, TMEM106B, RNF43, PINX1, OR2W3, GFPT1, GAS2, FBXW7, COMMD2, SPATA17, SLC25A32, PPP1R3C, GPATCH2, DCAF13, AP1M2, AARS2, STEAP4, SNX9, PSMF1, NCOA4, JAM3, HNRNPM, WDR91,
TM9SF4, SLC17A8, RNF144B, RAD18, PIWIL4, PANK1, NOTO, NEUROD1, MTLN, GATM, DNAH9, CCDC34, USP1, SEC62, HOATZ, DMRTA1, CFAP54, BTG4, APBA1, ZSCAN5A, ZNF530, TSFM, TMEM260, TEX55, POLK,
GOSR2, CERT1, TNFSF11, MED12L, EOMES, TMEM43, FYRD1, MEI4, CHCHD4, SNX2, RPS23, NPY1R, HIGD1C, CAND1, ATP6AP1L, ABHD2, TTC17, TESMIN, RUSF1, RGS6, PGM2L1, MANSC1, DBX2, COLGALT2, CCDC63,
C5orf47, ANXA2R, ZKSCAN4, SLC45A2, SFRP4, PRKAB2, NKAPL, IGF1, FRMD6, FANK1, EPDR1, ENPP4, DDX18, DAB2, CHD1L, CEP128, C1QTNF7, BACH1, AMACR, STK17B, RTTN, RPIA, NOS2, KBTBD2, IL7,
GIPR, DDX19A, ZNF229, YOD1, PFKFB2, OIT3, NCOA5, IFNAR1, GUF1, ZC3H12A, TNKS, SOBP, SMIM23, SIDT1, HIBCH, GPRIN3, CD200, POPDC1, ANO3, ADNP, KLHL7, INHBA, FKTN, COL8A1, BTN1A1,
YES1, RPE, NBPF1, MCC, LAPTM4A, CBLL1, ARHGAP42, ZNF184, TTC32, TMEM243, SLC3A2, SLC25A36, PCDH9, NRN1, NKAIN2, MRPL16, HMCN1, GRIA2, FIG4, DLX1, CD8A, BICD1, AK9, ZNF536, NTNG1,
FHIT, DNAJC3, ZNF287, TRAF1, TMEM169, TMEM106A, PREPL, PPP1R21, PECR, MRPL3, MOS, FSIP2, EMSY, CAMKMT, ZNF770, RAB3C, PHF10, C12orf56, ZNF829, ZNF568, TYRP1, SPATA16, SMIM8, SF3B5, RAE1,
PLSCR1, PCTP, OSBPL1A, OR52W1, NAALAD2, LRRC63, KRTAP9-7, HMGCS1, FBXL4, FANCI, FAM237A, DOK5, DLG2, CTPS1, CEP120, CDC20B, BTBD18, ATG5, ADAM2, ABCB1, ZNF189, ZAR1, TRPM6, TBCA, RSRC1
